TRIM46 (Homo sapiens): relations recorded in MSigDB transcription factor motif sets

TRIM46 has its expression controlled by ELK1; ETS1; GTF2A1; GTF2A2; JUN; LEF1; MAX; MAZ; MYC; MYOD1; NF1; NHLH1; PAX4; REPIN1; RREB1; SP1; SRF; STAT5A; STAT5B; TCF12; TCF3; TFAP4; UBP1; XBP1.